# immunodeficiency 133

Organism: Xenopus tropicalis
Source: Alliance of Genome Resources disease annotations
Evidence codes: IEA electronic annotation

A primary immunodeficiency disease that is characterized immunodeficiency manifest as combined immunodeficiency (CID) or common variable immunodeficiency (CVID) and features of ectodermal dysplasia, notably dysmorphic conical incisors and sparse hair, and that has material basis in heterozygous mutation in the ITPR3 gene on chromosome 6p21.

Associated genes (1):
- itpr3 (inositol 1,4,5-trisphosphate receptor, type 3): implicated via orthology, IEA based on ITPR3 (Hsa)

Identifier: DOID:0061096
Synonyms: IMD133; Immunodeficiency 133 with autoimmunity and autoinflammation; immunodeficiency 133 with ectodermal dysplasia with or without peripheral neuropathy
Parent terms: is a autosomal dominant disease; is a primary immunodeficiency disease
